Disease: Midline facial cleft - Tessier cleft 0
Species: Homo sapiens
Database: DisGeNET, all sources
UMLS: C0432106
Class: Congenital Abnormality

Score below 0.1, mostly text-mined (8):
ALX4, ALX1, SIX2, ALX3, EFNB1, SIX1, TWIST1, CHD7
